Drug targets in DrugBank (Homo sapiens), target genes, then the drug

BGLAP, F2, VKORC1, F9, PROC, PROS1, AOX1, NQO2, NQO1, VKORC1L1, GGCX: Menadione
BGLAP, GGCX: Phylloquinone
BGLAP, F2, F9, F10: gamma-carboxy-L-glutamic acid
BHMT: Betaine
BHMT: S-(D-Carboxybutyl)-L-Homocysteine
BHMT2, MTRR, MTR, METAP2, BHMT: Methionine
BIRC5: LY2181308
BLK, PTK6, TEC, ITK, LCK, ERBB4, ERBB2, EGFR, JAK2, JAK3, BTK, TXK, BMX, FGR, FRK: Zanubrutinib
BLVRB: Lumichrome
BLVRB: Mesobiliverdin IV alpha
BLVRB, RFK: Riboflavin
BMI1: Unesbulin
BMPR2, BMPR1A: Dibotermin alfa
BPHL, NPY: L-tyrosinamide
BRAF: (1E)-5-(1-piperidin-4-yl-3-pyridin-4-yl-1H-pyrazol-4-yl)-2,3-dihydro-1H-inden-1-one oxime
BRAF, RAF1, ARAF: Avutometinib
BRAF: BMS-908662
BRAF: Lifirafenib
BRAF: N-{2,4-difluoro-3-[(5-pyridin-3-yl-1H-pyrrolo[2,3-b]pyridin-3-yl)carbonyl]phenyl}ethanesulfonamide
BRAF: PLX8394
BRAF, RAF1, ARAF: Tovorafenib
BRAF: Vemurafenib
BRAF, RAF1: XL281
BRD2, BRD4, BRD3: ABBV-744
BRD2, BRD4: Birabresib
BRD4: AZD-5153
BRD4: Molibresib
BRD4: Pelabresib anhydrous
BRDT, BRD4: JQ1
BST1, LDHA: Etheno-NAD
BST1: Etheno-Nadp
BST1, NMNAT1, NMNAT3: Nicotinamide Mononucleotide
BTK: 1-(3-fluoro-4-(7-(5-methyl-1H-imidazol-2-yl)-1-oxo-2,3-dihydro-1H-isoindo-1-4-yl)-phenyl)-3-(3-trifluoromethyl-phenyl)-urea
BTK, EGFR: Abivertinib
BTK: Acalabrutinib
BTK: BMS-986142
BTK: Branebrutinib
BTK: Evobrutinib
BTK: Fenebrutinib
BTK: Ibrutinib
